# larval NB6-4 contralateral primary interneuron

Organism: Drosophila melanogaster
Source: FlyBase phenotype annotations (phenotypic class, or the anatomical structure affected)

Larval primary interneuron that develops from NB6-4 and projects contralaterally, via the posterior commissure (Bossing et al., 1996).

Genes whose perturbation gives this phenotype (1):
- svp (seven up): svp<1> PMID:16396905

Identifier: FBbt:00001518
Synonyms: 6-4Ic
Parent terms: is a lineage NB6-4 primary interneuron; is a larval interneuron; part of nervous system of embryonic/larval thorax
